# chemical compound accumulation: decreased (iron cation)

Organism: Saccharomyces cerevisiae S288C
Source: Saccharomyces Genome Database phenotype annotations

Genes whose perturbation gives this phenotype (2):
- BUB2 (Bub2p): null, systematic mutation set PMID:23151179
- DNM1 (dynamin-related GTPase DNM1): null, systematic mutation set PMID:23151179

Parent terms: is a chemical compound accumulation: decreased
